DAZAP1 (Homo sapiens): relations recorded in MSigDB transcription factor motif sets

DAZAP1 has its expression controlled by AHR; ESRRA; HMX1; MAX; MAZ; MYC; NRF1; SP1.